GO term: transcription elongation factor complex
Species: Mus musculus
Database: Gene Ontology annotations
Description: Any protein complex that interacts with RNA polymerase II to increase (positive transcription elongation factor) or reduce (negative transcription elongation factor) the rate of transcription elongation.
Identifier: GO:0008023
Parent terms: is a nuclear protein-containing complex; part of nucleoplasm
Child terms with annotated genes: cyclin/CDK positive transcription elongation factor complex (10); Cdc73/Paf1 complex (7); NELF complex (4); DSIF complex (3); super elongation complex (5); FACT complex (4); elongin complex (5)
Aspect: cellular component
Evidence codes: IBA biological aspect of ancestor; IEA electronic annotation; ISO sequence orthology; ISS sequence or structural similarity

Genes annotated directly (18):
- Supt6 (SPT6, histone chaperone and transcription elongation factor): part of, IBA
- Supt16 (SPT16, facilitates chromatin remodeling subunit): part of, IEA
- Nufip1 (nuclear FMR1 interacting protein 1): part of, IEA; ISO; ISS PMID:10556305
- Ice1 (interactor of little elongation complex ELL subunit 1): part of, IBA; IEA; ISO
- Mllt1 (myeloid/lymphoid or mixed-lineage leukemia; translocated to, 1): part of, ISO
- Eaf2 (ELL associated factor 2): part of, ISS; IBA; IEA; ISO
- Elp2 (elongator acetyltransferase complex subunit 2): part of, IEA; ISO; ISO PMID:11714725
- Ell (elongation factor RNA polymerase II): part of, IEA; ISS; IBA; ISO
- Aff1 (AF4/FMR2 family, member 1): part of, ISS; ISO
- Ell3 (elongation factor RNA polymerase II-like 3): part of, IEA; ISS; IBA; ISO
- Elof1 (ELF1 homolog, elongation factor 1): part of, IBA
- Ice2 (interactor of little elongation complex ELL subunit 2): part of, IEA; ISS; ISO
- Ccnl1 (cyclin L1): part of, ISO PMID:11683997
- Eaf1 (ELL associated factor 1): part of, ISS; IBA; IEA; ISO
- Ell2 (elongation factor for RNA polymerase II 2): part of, IEA; ISS; IBA; ISO
- Eloa (elongin A): part of, ISO
- Mllt3 (myeloid/lymphoid or mixed-lineage leukemia; translocated to, 3): part of, ISS; IBA; IEA; ISO
- Ercc6 (excision repair cross-complementing rodent repair deficiency, complementation group 6): part of, IEA; ISO

Genes annotated directly: part of, ISS; IEA; ISO (5):
Cdk9, Aff4, Zc3h8, Whr1, Elp4

Further genes annotated to more specific terms (31):
- Elob (elongin B)
- Cdk12 (cyclin dependent kinase 12)
- Epop (elongin BC and polycomb repressive complex 2 associated protein)
- Brd4 (bromodomain containing 4)
- Aff3 (AF4/FMR2 family, member 3)
- Snw1 (SNW domain containing 1)
- Ssrp1 (structure specific recognition protein 1)
- Paf1 (Paf1, RNA polymerase II complex component)
- Ctr9 (CTR9 homolog, Paf1/RNA polymerase II complex component)
- Eloc (elongin C)
- Nelfb (negative elongation factor complex member B)
- Nelfe (negative elongation factor complex member E, Rdbp)
- Leo1 (Leo1, Paf1/RNA polymerase II complex component)
- Supt4a (SPT4A, DSIF elongation factor subunit)
- Ccnt2 (cyclin T2)
- Tonsl (tonsoku-like, DNA repair protein)
- Nelfa (negative elongation factor complex member A, Whsc2)
- Elobl (elongin B-like)
- Mms22l (MMS22-like, DNA repair protein)
- Tex24 (testis expressed gene 24)
- Ccnt1 (cyclin T1)
- Nelfcd (negative elongation factor complex member C/D, Th1l)
- Rtf1 (RTF1, Paf1/RNA polymerase II complex component)
- Ccnk (cyclin K)
- Rb1 (RB transcriptional corepressor 1)
- Cdc73 (cell division cycle 73, Paf1/RNA polymerase II complex component)
- Pex2 (peroxisomal biogenesis factor 2)
- Supt4b (SPT4B, DSIF elongation factor subunit)
- Supt5 (suppressor of Ty 5, DSIF elongation factor subunit)
- Skic8 (SKI8 subunit of superkiller complex)
- Cdk13 (cyclin dependent kinase 13)
